# SMAD9 (SMAD family member 9)

Organism: Homo sapiens
Source: ChEA3 tissue library, heart
Content: genes co-expressed with the factor in samples of this tissue

Co-expressed genes (299):
ERC2, KDM6A, ARHGAP42, KIAA1958, REST, ADAM22, ZDBF2, BTAF1, PHF6, TET1, ARID2, PBX1, OTOGL, ZNF608, ZBTB34, ZDHHC23, SCN11A, CTTNBP2, CGNL1, ZNF516, CKAP5, STRBP, OFD1, FZD3, POLA1,
ZNF280C, QSER1, SIN3A, MBTD1, RBFOX2, JAKMIP2, ZSCAN12, SETD2, USP51, POU2F1, SPATA7, MID1, CFAP221, SEMA6D, CPSF6, NSD3, PRR14L, NIPBL, TCERG1, TRMT11, ACP3, TNKS, ZKSCAN8, SIMC1, TOPBP1,
KDM1A, ACVR2B, ZNF792, POGK, TCF20, FIGN, INTS6L, PEG10, DICER1, ZNF606, PUM1, DYRK2, NUP62CL, TJP1, PCDH7, CBX5, PTPRD, WDR27, MEIS2, HACE1, CASK, NCBP3, PRRC2C, MPHOSPH9, RP11-175P13.3,
RP11-573M3.3, CHD8, MAGI3, DGKI, NUP155, SMC1A, SSBP2, RFX3, ZNF134, SLC25A39P1, IREB2, RAD54L2, MCM8, ZNF614, FGD6, RBBP8, SP1, TIA1, POLD3, ZMYM3, ABI2, TRIM24, ZMYM4, STOX1, CPSF3,
SF3B1, BRIP1, ICE2, KIF18A, SMC3, ARHGAP32, ADAM28, JMJD1C, KIF15, MSH2, RBM41, RHOBTB3, RNF38, RP11-255H23.2, RBM26, RALGPS2, ZNF660, SLX4IP, MAP2K4, CELF1, PRKDC, DNAJC6, BRWD3, ZNF652, GRK3,
SH3BGRL2, TNKS2, AADAT, ZNF445, TRIM33, FGF13, CCDC14, ZNF737, ZNF124, GALC, TTI1, WNK3, KLHL15, ASTN1, BMP2, ZNF318, KDM3B, TTC28, IPO9, ZNF85, FUBP1, SMARCC1, SGPL1, PDK3, RBL1,
MINAR1, CEP57, VEZT, ZC4H2, XPO4, LRP6, PDS5B, TOP2A, RP11-598P20.3, CSE1L, TLK2, ZNF93, TP53BP2, ATF7IP, EXPH5, TP53BP1, ZNF43, DNMT3A, KIAA1143, VCAN, CCNJ, GGA2, RBM33, SENP1, SCML2,
CACHD1, VWDE, RP11-777F6.3, NUP153, HNRNPU, TARBP1, DMTF1, PTBP2, WDR19, DDX17, SUPT20H, XRCC5, USP9X, RPL5, CCNT2, KIF23, PANK3, SLC6A16, LAPTM4B, ZNF280B, CSTF1, BPTF, KIAA0319, LIFR, EZH2,
SETBP1, ZNF521, ASPM, ADAT2, ZNF334, AC006978.6, FBN2, DDHD1, MKI67, SUV39H2, XPO7, MLLT10, LGR4, ACP6, RTTN, ANKRD45, ZNF254, ZNF207, PRPF8, HOMEZ, BCL9, TPR, RNFT2, TPM3P9, ZNF138,
SMARCAD1, PNMA8A, SIKE1, U2SURP, BAZ1B, ZKSCAN3, WAPL, DZIP3, ARHGAP19, CNTRL, ZIK1, AMER1, AFF2, CTNND1, H1-3, ERCC6L2, SDK2, CPAP, LMBR1, MSH6, PURG, ZNF714, ZNF644, CNOT1, EBLN2,
SUDS3, LIN54, FLRT3, TTC17, WDR35, SYTL5, ZNF35, ZNF678, UNC5D, N4BP2, ZNF571, DCX, DTL, COL4A5, PHLPP1, AGO1, CSTF3, POFUT3, CDK6, DOK6, NLGN3, CRKL, ERI2, ATP6V0A2, ALDH7A1,
ELF2, MYOCD, RPRD2, STXBP5L, PYGO1, SETD5, ZBTB5, EMSY, BCAS3, ESCO2, SHROOM2, USP6NL, SPICE1, MIS18BP1, FLVCR1, NONO, TCF12, SOX11, ZNF195, KIF20A, SETDB1, RGPD6, FBXO5, ZKSCAN2
